Organism: Rattus norvegicus
Source: miEAA, miRWalk GO mature

microRNAs (5):
rno-miR-218a-5p, rno-miR-223-3p, rno-miR-290, rno-miR-382-5p, rno-miR-409a-3p

microRNA set: GO0031225 anchored to membrane
